GO term: protein export from nucleus
Species: Bos taurus
Database: Gene Ontology annotations
Description: The directed movement of a protein from the nucleus into the cytoplasm.
Identifier: GO:0006611
Synonyms: protein export from cell nucleus; protein export out of nucleus; protein transport from nucleus to cytoplasm; protein-nucleus export
Parent terms: is a intracellular protein transport; is a nuclear export
Aspect: biological process
Evidence codes: IBA biological aspect of ancestor; IEA electronic annotation; ISS sequence or structural similarity

Genes annotated directly (5):
- CHP1 (calcineurin like EF-hand protein 1): involved in, ISS
- RAN (RAN, member RAS oncogene family): involved in, ISS; IBA
- STRADA (STE20 related adaptor alpha): involved in, ISS; IBA
- STRADB (STE20 related adaptor beta): involved in, IBA; IEA
- XPO6 (exportin 6): involved in, IEA; IBA

Genes annotated directly: involved in, IEA (8):
- XPO7 (exportin 7)
- XPO1 (exportin 1)
- PKD1 (polycystin 1, transient receptor potential channel interacting)
- SFN (stratifin)
- EGR2 (early growth response 2)
- XPO5 (exportin 5)
- XPO4 (exportin 4)
- TGFB1 (transforming growth factor beta 1)

Genes annotated directly: involved in, IBA (7):
- CSE1L (chromosome segregation 1 like)
- G5E619
- LOC132346044 (GTP-binding nuclear protein Ran-like)
- NUP160 (nucleoporin 160)
- RANBP17 (RAN binding protein 17)
- RANBP3 (RAN binding protein 3)
- RANBP3L (RAN binding protein 3 like)
